Organism: Rattus norvegicus
Source: miEAA, miRTarBase mature

microRNAs (1):
- rno-miR-96-5p

microRNA set: MTOR
